# Diaphyseal Dysplasia

Organism: Homo sapiens
Source: Enrichr library GeDiPNet 2023
Set type: genes associated with a disease
Resource: http://gedipnet.bicnirrh.res.in/

Genes (9):
CA2, GNAS, IFT122, SOST, STX16, TBXAS1, TGFB1, TMEM165, TNFSF11
